Organism: Homo sapiens
Source: Harmonizome dataset ChEA Transcription Factor Binding Site Profiles (part 2 of 2)
Set type: transcription factor binding site profile
Association: gene-transcription factor binding site profile associations from low-throughput or high-throughput transcription factor functional studies
Measurement: association by data aggregation

Genes, continued:
MIR639, MIR658, MIR9-1HG, MIRLET7A1, MIRLET7G, MIS18BP1, MITF, MKKS, MKLN1, MKNK2, MKRN1, MKRN3, MLC1, MLEC, MLLT1, MLLT10, MLLT11, MLLT3, MLLT6, MLN, MLNR, MLPH, MLX, MMAA, MMAB,
MMACHC, MMEL1, MMP10, MMP11, MMP24, MMP8, MMP9, MMS22L, MMUT, MNS1, MNT, MOAP1, MOB1B, MOB3A, MOB4, MOCS3, MOGAT1, MORC2, MORC3, MORF4L1, MORN3, MOSPD3, MOV10L1, MPG, MPHOSPH6,
MPHOSPH8, MPLKIP, MPP7, MPPE1, MPZL3, MRFAP1, MRGBP, MRGPRG-AS1, MRGPRX2, MRM1, MRM3, MRPL1, MRPL11, MRPL12, MRPL13, MRPL14, MRPL16, MRPL23, MRPL24, MRPL36, MRPL39, MRPL40, MRPL41, MRPL47, MRPL49,
MRPL53, MRPL54, MRPL58, MRPS11, MRPS12, MRPS14, MRPS17, MRPS18A, MRPS18C, MRPS22, MRPS23, MRPS24, MRPS26, MRPS27, MRPS34, MRPS35, MRPS5, MRPS6, MRRF, MRTFA, MSANTD2, MSL1, MSL2, MSMB, MSMO1,
MSN, MSRA, MSRB1, MTA1, MTA2, MTAP, MTERF3, MTERF4, MTF2, MTFP1, MTG1, MTHFD1L, MTHFD2, MTHFR, MTIF3, MTLN, MTMR12, MTMR14, MTMR4, MTSS1, MTTP, MTUS2, MUC1, MUC2, MUC4,
MUTYH, MVB12A, MVB12B, MVD, MVK, MX1, MXD1, MXI1, MXRA7, MYB, MYCBP2, MYEOV, MYH10, MYH11, MYH9, MYL12B, MYL3, MYL6B, MYLIP, MYLK, MYLK2, MYLK4, MYMK, MYO18A, MYO19,
MYO1C, MYO1D, MYO1F, MYO7A, MYO9A, MYOM2, MYOM3, MYPOP, MYRF, MYT1L, MZF1, N4BP1, NAA11, NAA16, NAA40, NAA80, NABP1, NACA4P, NAGLU, NAPA, NARF, NARS1, NARS2, NAT10, NATD1,
NAV2, NAV3, NBEA, NBEAL2, NBPF1, NBPF10, NBPF14, NBPF6, NBR1, NCAN, NCAPG2, NCBP2, NCBP3, NCDN, NCF2, NCF4, NCK2, NCLN, NCOA2, NCOA3, NCOA5, NCOR2, NCR3LG1, NCRUPAR, NDFIP1,
NDFIP2, NDNF, NDRG4, NDST1, NDST2, NDUFA10, NDUFA12, NDUFA13, NDUFA2, NDUFA3, NDUFAF6, NDUFAF7, NDUFB1, NDUFB5, NDUFB9, NDUFC2, NDUFS1, NDUFS3, NDUFS4, NDUFS8, NDUFV2, NDUFV3, NEAT1, NEB, NECAB3,
NECTIN1, NECTIN2, NEDD9, NEIL1, NEIL3, NEK3, NEK6, NEK7, NEK8, NELFA, NELFCD, NEMF, NES, NEU4, NEURL1B, NEURL2, NEURL3, NEURL4, NF2, NFAT5, NFATC1, NFATC2, NFATC2IP, NFATC3, NFATC4,
NFE2, NFE2L1, NFE2L2, NFIB, NFIC, NFIX, NFKB1, NFKB2, NFKBIA, NFU1, NFYB, NGEF, NGFR, NHERF1, NHSL2, NIBAN2, NIBAN3, NID1, NIN, NINJ1, NINJ2, NIPAL1, NIPAL4, NKAIN1, NKAPD1,
NKAPP1, NKD2, NKIRAS1, NKIRAS2, NLE1, NLGN1, NLRP3, NLRP5, NLRP6, NLRX1, NME6, NME7, NMUR1, NOAZFP, NOC2L, NOC4L, NOD2, NOG, NOL4L, NOL7, NOP10, NOP14, NOP53, NOP56, NOS1AP,
NOS3, NOTCH1, NOTCH2, NOTCH2NLA, NOTCH3, NOXRED1, NPAT, NPEPL1, NPM1, NPM3, NPPB, NPRL2, NPRL3, NPTX1, NPY4R, NQO2, NR1D1, NR1H3, NR2C2AP, NR3C1, NR4A1, NR4A2, NR4A3, NRDC, NRDE2,
NREP, NRF1, NRGN, NRIP1, NRROS, NRTN, NSD1, NSD2, NSFL1C, NSG1, NSL1, NSMAF, NSMCE1, NT5C, NT5C2, NT5C3A, NT5DC1, NT5DC3, NT5M, NTMT1, NTN1, NTN3, NTN5, NTRK1, NTRK2,
NUAK2, NUB1, NUBP1, NUBP2, NUCB1, NUCB2, NUCKS1, NUDCD1, NUDCD3, NUDT15, NUDT19, NUDT3, NUDT5, NUDT9, NUF2, NUFIP1, NUFIP2, NUP133, NUP153, NUP210, NUP214, NUP35, NUP98, NUTF2, NUTM2A,
NXF1, NXPE3, NXPH3, NXT1, NYNRIN, OBP2B, OCA2, OCIAD1, OCSTAMP, ODC1, ODF1, ODF2L, OGA, OGDH, OGDHL, OGFOD2, OGFOD3, OGG1, OIP5, OLFML3, OMA1, OPA1, OPCML, OPHN1, OPN1LW,
OR2S2, OR2V2, OR4N3P, OR51B6, OR51M1, OR52A1, OR7C1, OR8D1, OR8G5, ORAI1, ORAI2, ORC3, ORC4, ORMDL1, ORMDL3, OSBPL11, OSBPL1A, OSBPL3, OSBPL5, OSBPL6, OSBPL8, OSCP1, OSGIN2, OSTCP1, OSTM1,
OTOF, OTOP2, OTOS, OTUD4, OTUD5, OTUD7B, OTULIN, OVOL1, OXR1, OXT, P2RX4, P2RX7, P3H1, P4HTM, PA2G4, PA2G4P4, PABIR1, PABPC1, PACS1, PACS2, PACSIN2, PADI1, PADI4, PAEP, PAFAH1B3,
PAFAH2, PAICS, PAK1, PAK2, PAK6-AS1, PALD1, PALLD, PANK1, PANX1, PAPOLG, PAQR5, PARD3, PARD3B, PARK7, PARL, PARN, PARP1, PARP11, PARP4, PARP6, PARPBP, PARS2, PARVB, PBRM1, PBX1,
PBX4, PC, PCBD2, PCBP1, PCDH1, PCF11, PCGF6, PCID2, PCIF1, PCM1, PCMT1, PCNA, PCNT, PCNX2, PCNX3, PCP4, PCSK6, PDAP1, PDCD1, PDCD10, PDCD11, PDE12, PDE3B, PDE4A, PDE4D,
PDE4DIP, PDE6D, PDE8A, PDE9A, PDGFB, PDGFC, PDHB, PDIA5, PDIA6, PDIK1L, PDLIM1, PDLIM5, PDP1, PDP2, PDS5B, PDSS2, PDXDC1, PDZD2, PDZD4, PDZD8, PEAK3, PEBP4, PECAM1, PEDS1, PEDS1-UBE2V1,
PEF1, PEG3, PELI1, PELI2, PELO, PELP1, PEMT, PEPD, PER1, PES1, PEX10, PEX3, PEX39, PEX6, PEX7, PFKFB3, PFN1, PFN4, PGAM5, PGAP2, PGBD2, PGLS, PGM1, PGM2, PGM3,
PGPEP1, PGS1, PHACTR1, PHACTR2, PHACTR3, PHACTR4, PHAF1, PHETA1, PHF12, PHF13, PHF2, PHF20, PHF20L1, PHF21A, PHF3, PHF5A, PHF7, PHIP, PHLPP1, PHRF1, PHTF1, PI16, PI4KA, PIAS2, PIAS3,
PIAS4, PICALM, PICSAR, PIEZO1, PIGC, PIGF, PIGL, PIGN, PIGT, PIGU, PIGW, PIGZ, PIH1D1, PIH1D2, PIK3AP1, PIK3CA, PIK3CB, PIK3CD, PIK3R1, PIK3R2, PIK3R3, PILRA, PILRB, PIM1, PIMREG,
PINX1, PIP4K2A, PIP4K2B, PIP4P1, PIP4P2, PIP5K1B, PIRT, PITPNC1, PITPNM2, PITRM1, PJA2, PKD1L1, PKHD1, PKIA, PKIG, PKM, PKMYT1, PKN2, PKP4, PLA2G15, PLA2G6, PLAC8, PLAT, PLAUR, PLBD2,
PLCB2, PLCE1, PLCG2, PLCL2, PLCXD2, PLD3, PLD6, PLEC, PLEKHA2, PLEKHA6, PLEKHA8, PLEKHB1, PLEKHF1, PLEKHF2, PLEKHG3, PLEKHG6, PLEKHM3, PLEKHO2, PLET1, PLGRKT, PLLP, PLPPR2, PLS1, PLXNA4, PLXNB2,
PMAIP1, PMM2, PMP22, PMPCA, PMS1, PNKP, PNMA1, PNMA8B, PNPLA3, PNPLA6, PNPLA7, PNPO, PNPT1, POC1A, POFUT2, POFUT4, POGLUT1, POGLUT3, POLE, POLE3, POLE4, POLG, POLG2, POLI, POLR1A,
POLR1B, POLR2B, POLR2C, POLR2E, POLR2H, POLR2I, POLR2M, POLR3B, POLR3K, POLRMT, POMC, POMGNT2, POMP, POMT1, POR, POTEA, POU2AF1, POU4F3, POU6F2, PPA2, PPARD, PPARGC1A, PPARGC1B, PPAT, PPCDC,
PPCS, PPFIA1, PPIA, PPIAL4A, PPIB, PPIE, PPIF, PPIG, PPIL2, PPM1A, PPM1G, PPM1H, PPM1M, PPP1CB, PPP1CC, PPP1R12A, PPP1R13L, PPP1R14B, PPP1R21, PPP1R3B, PPP1R9A, PPP1R9B, PPP2CA, PPP2R1A, PPP2R5A,
PPP2R5B, PPP3CA, PPP4R1, PPP4R1L, PPP4R3A, PPP6R1, PPP6R3, PPRC1, PPT1, PRADC1, PRAF2, PRAM1, PRAP1, PRCC, PRCD, PRCP, PRDM10, PRDM10-DT, PRDM11, PRDM15, PRDM16, PRDM8, PRDX1, PRDX2, PRDX5,
PRELID1, PRELID3A, PREX1, PRF1, PRICKLE1, PRIM1, PRKAB2, PRKACA, PRKAG1, PRKAR1A, PRKAR1B, PRKAR2B, PRKCA, PRKCB, PRKCE, PRKCI, PRKCZ, PRKDC, PRKG1, PRKN, PRKRA, PRLH, PRM1, PRMT2IP, PRMT3,
PRMT5, PRMT7, PRMT9, PROC, PROK2, PRORP, PROSER3, PRP4K, PRPF31, PRPF4, PRPF6, PRPS1, PRPSAP1, PRPSAP2, PRR19, PRR5, PRR5L, PRR7, PRRC2C, PRSS16, PRSS22, PRSS35, PRSS42P, PRTFDC1, PRUNE2,
PRX, PRXL2A, PRXL2B, PSD2, PSD4, PSIP1, PSMA1, PSMA3, PSMA4, PSMA5, PSMC5, PSMD12, PSMD13, PSMD7, PSMG1, PSMG4, PSPH, PTBP3, PTDSS1, PTDSS2, PTEN, PTGDS, PTGER3, PTGES, PTGES2,
PTGR3, PTK2, PTK2B, PTMA, PTOV1, PTP4A1, PTP4A2, PTP4A3, PTPDC1, PTPN1, PTPN11, PTPN12, PTPN14, PTPN18, PTPN20, PTPN22, PTPN23, PTPN4, PTPN6, PTPRE, PTPRF, PTPRH, PTPRN2, PTRHD1, PTS,
PTTG1, PTTG1IP, PUM2, PUM3, PURA, PURB, PVALB, PVT1, PWP1, PWP2, PWWP2A, PWWP2B, PXMP2, PXT1, PXYLP1, PYCR3, PYGB, PYGO2, PYM1, PYROXD2, PZP, QSER1, QSOX2, QTMAN, QTRT1,
RAB10, RAB11B, RAB11FIP1, RAB14, RAB24, RAB27B, RAB31, RAB33A, RAB33B, RAB37, RAB3D, RAB3GAP1, RAB40C, RAB4A, RAB5A, RAB5B, RAB5IF, RAB7A, RABAC1, RABGAP1, RABGAP1L, RABGEF1, RABGGTB, RABL2A, RAC2,
RAD1, RAD23B, RAD50, RAD51AP1, RAD51B, RAD52, RAD54L2, RAD9B, RAI1, RALB, RALBP1, RALGAPA2, RALGDS, RALGPS1, RAMP1, RAMP3, RAN, RANBP1, RANBP2, RANBP6, RANGAP1, RAP1B, RAP1GAP2, RAP2B, RAPGEF1,
RARA, RARG, RARRES2, RARS2, RASA1, RASA2, RASA3, RASAL2, RASD2, RASGRF1, RASGRP2, RASSF1, RASSF3, RASSF5, RAVER1, RB1, RBBP5, RBFA, RBFOX1, RBL1, RBL2, RBM14, RBM15, RBM15B, RBM17,
RBM18, RBM25, RBM28, RBM4B, RBM5, RBM6, RBMXL1, RBPJ, RBPMS, RBSN, RBX1, RCAN1, RCBTB2, RCC2, RCE1, RCHY1, RCN2, RCN3, RCOR1, RCOR2, RCOR3, RD3, RDH10, RDH13, RDX,
REEP3, REEP5, RELL1, RELT, REPIN1, RERE, RETREG2, RETREG3, REV1, REV3L, REXO2, REXO6P, RFC2, RFC4, RFESD, RFFL, RFK, RFLNB, RFX1, RFX7, RFXAP, RGL1, RGS1, RGS10, RGS12,
RGS13, RGS14, RGS3, RGS6, RHBDD1, RHBDL1, RHBDL3, RHNO1, RHOB, RHOBTB2, RHOBTB3, RHOF, RHOT1, RIC1, RIC3, RICTOR, RIF1, RILPL2, RIMOC1, RIN1, RIN3, RINL, RIOK3, RIOX1, RIPOR1,
RIPOR2, RIT1, RLIM, RMC1, RMDN2, RMDN3, RMI2, RMND1, RMND5B, RMRP, RNASE1, RNASE2, RNASE3, RNASE6, RNASEH1, RNASEH2B, RNASET2, RNF121, RNF123, RNF126, RNF130, RNF138, RNF139, RNF141, RNF146,
RNF149, RNF157, RNF166, RNF170, RNF187, RNF19A, RNF213, RNF216, RNF24, RNF34, RNF4, RNF40, RNF44, RNFT1, RNH1, RNMT, RNPS1, RNU11, RNU4ATAC, RNU6ATAC, RPA3, RPAIN, RPAP3, RPE, RPGRIP1,
RPIA, RPL13A, RPL13AP5, RPL14, RPL15, RPL18A, RPL18AP3, RPL22, RPL22L1, RPL23, RPL27A, RPL29, RPL29P2, RPL31, RPL37, RPL39L, RPL4, RPL5, RPL7, RPLP2, RPN1, RPP40, RPRD1A, RPS10P7, RPS14,
RPS16, RPS19, RPS19BP1, RPS23, RPS25, RPS26, RPS29, RPS2P32, RPS3A, RPS5, RPS6KA1, RPS6KA2, RPS6KA4, RPS6KA5, RPS7, RPS8, RPS9, RPTOR, RRAGA, RREB1, RRM1, RRM2, RRM2B, RRP1, RRP7A,
RRP9, RSBN1, RSL24D1, RSPH1, RSPH14, RSRC1, RSRP1, RSU1, RTEL1, RTF1, RTF2, RTN1, RTN4, RTN4R, RTN4RL2, RTP3, RTP5, RTTN, RUBCN, RUFY2, RUNDC3A, RUNX1, RUNX2, RUNX3, RWDD2A,
RWDD4, RXRA, RXRG, RYBP, RYR1, RYR3, S100A4, S100A6, S100B, S1PR4, SAA4, SAAL1, SAC3D1, SACK1F, SACM1L, SACS, SAMD12, SAMD13, SAMD4A, SAMTOR, SANBR, SAP30, SARAF, SARS2, SASH3,
SASS6, SBDSP1, SBF2, SBNO2, SCAF1, SCAF11, SCAF8, SCAI, SCAMP1, SCAMP3, SCAMP4, SCAND2P, SCAP, SCARB1, SCARB2, SCARNA1, SCARNA10, SCD, SCD5, SCML2, SCN9A, SCOC, SCPEP1, SCRIB, SCRN1,
SCT, SCUBE1, SCUBE3, SCYL3, SDC1, SDC3, SDF2, SDF4, SDHAF1, SDHAF2, SDHAP1, SDHB, SDK1, SDR9C7, SEC14L1, SEC14L2, SEC14L3, SEC22B, SEC22C, SEC23B, SEC23IP, SEC24B, SEC31A, SECISBP2, SECISBP2L,
SEH1L, SEL1L, SELP, SELPLG, SEMA3D, SEMA4D, SEMA6A, SEMA7A, SENP8, SEPHS2, SEPSECS, SEPTIN11, SEPTIN5, SEPTIN7, SEPTIN9, SERBP1, SERF2, SERGEF, SERINC2, SERP2, SERPINE1, SERPINE2, SERTAD1, SERTAD2, SESN3,
SETD1A, SETD2, SETD5, SETMAR, SETX, SF3A1, SF3A3, SF3B1, SF3B2, SF3B5, SFI1, SFR1, SFRP5, SFSWAP, SFT2D1, SFT2D3, SFXN2, SFXN5, SGMS1, SGO1, SGO2, SGPL1, SH2B3, SH2D3C, SH2D4B,
SH2D6, SH3BGRL3, SH3BP1, SH3BP2, SH3BP5, SH3BP5L, SH3GLB1, SH3GLB2, SH3KBP1, SH3RF3, SH3TC1, SH3TC2, SHANK3, SHC3, SHC4, SHCBP1L, SHE, SHF, SHH, SHISA4, SHISA5, SHISA7, SHLD1, SHROOM2, SIGIRR,
SIGLEC10, SIGLEC5, SIGLEC6, SIGLEC8, SIGMAR1, SIK1, SIK3, SINHCAF, SIPA1L3, SIRAL2, SIRPB2, SIRPD, SIRT1, SIRT5, SIRT6, SIT1, SIVA1, SKA2, SKAP1, SKI, SKIL, SKP2, SLA, SLA2, SLAIN2,
SLBP, SLC11A1, SLC12A6, SLC12A8, SLC12A9, SLC13A2, SLC15A4, SLC16A3, SLC16A5, SLC16A7, SLC17A5, SLC17A7, SLC19A1, SLC19A4P, SLC1A4, SLC1A5, SLC22A11, SLC22A20P, SLC22A23, SLC25A15, SLC25A19, SLC25A23, SLC25A3, SLC25A33, SLC25A38,
SLC25A40, SLC25A45, SLC25A46, SLC25A51, SLC26A5, SLC27A4, SLC27A6, SLC28A3, SLC29A1, SLC2A1, SLC2A3, SLC2A6, SLC30A1, SLC30A9, SLC31A2, SLC33A2, SLC35A2, SLC35A4, SLC35A5, SLC35B1, SLC35B3, SLC35B4, SLC35C1, SLC35D3, SLC35E3,
SLC35F5, SLC35H1, SLC37A3, SLC38A1, SLC38A10, SLC38A2, SLC39A13, SLC39A6, SLC39A9, SLC3A2, SLC43A3, SLC44A1, SLC44A3, SLC45A4, SLC46A1, SLC48A1, SLC49A4, SLC4A1, SLC50A1, SLC52A3, SLC66A1, SLC67A1-AS, SLC6A12, SLC6A13, SLC6A6,
SLC7A1, SLC7A10, SLC7A5, SLC7A5P2, SLC7A6OS, SLC9A1, SLC9A3, SLC9B1, SLCO2B1, SLIT3, SLTM, SLX4IP, SMAD2, SMAD3, SMAD4, SMAD7, SMARCA2, SMARCA4, SMARCAL1, SMARCB1, SMARCC1, SMARCD2, SMC3, SMCO4, SMCP,
SMG1, SMG5, SMIM12, SMIM14, SMIM15, SMPD1, SMPD2, SMPD3, SMYD3, SNAI1, SNAI3, SNAP29, SNAP91, SNAPC2, SNAPC3, SNAPC5, SND1, SNHG10, SNHG12, SNHG15, SNHG20, SNHG7, SNORA31, SNORA7B, SNORA80B,
SNORD103A, SNORD12, SNORD37, SNORD68, SNORD83B, SNPH, SNRNP200, SNRNP70, SNRPA, SNRPA1, SNRPB, SNRPD3, SNRPN, SNTG2, SNUPN, SNURF, SNX12, SNX14, SNX15, SNX17, SNX20, SNX27, SNX29, SNX30, SNX5,
SNX8, SOCS1, SOCS2, SOCS3, SOCS4, SOD2, SORBS3, SORCS1, SORCS2, SORL1, SOST, SOX12, SOX8, SP1, SP100, SP3, SP4, SP5, SP7, SPA17, SPAG4, SPAG6, SPAG8, SPAG9, SPARC,
SPATA13, SPATA31E1, SPATA4, SPATC1L, SPCS1, SPCS2, SPEN-AS1, SPG11, SPG21, SPI1, SPIN1, SPINK1, SPIRE1, SPIRE2, SPMIP3, SPMIP8, SPN, SPOP, SPOPL, SPR, SPRY1, SPRY4, SPSB2, SPSB3, SPTBN1,
SPTBN4, SPTY2D1, SQLE, SQSTM1, SRC, SRCIN1, SRD5A1, SREBF2, SRFBP1, SRGAP1, SRP14, SRP54, SRP9, SRPK2, SRRD, SRRM1, SRSF3, SRSF5, SRSF6, SRSF9, SS18, SSBP2, SSBP4, SSH1, SSNA1,
SSR1, SSR3, SSR4P1, SSUH2, SSX2IP, ST14, ST18, ST20, ST20-AS1, ST3GAL1, ST3GAL2, ST3GAL3, ST3GAL4, ST3GAL5, ST6GAL1, ST6GALNAC1, ST6GALNAC4, ST7, ST7-AS2, ST8SIA6, STAB1, STAG1, STAM2, STAP1, STARD3,
STARD4, STARD8, STAT1, STAT2, STAT3, STAT5A, STAT5B, STAT6, STAU1, STIL, STING1, STK10, STK11, STK11IP, STK16, STK17A, STK17B, STK24, STK25, STK38L, STK39, STK4, STMN1, STMN3, STN1,
STOM, STOML1, STON2, STRADB, STRBP, STRN3, STRN4, STT3B, STX11, STX16, STX18, STX3, STX4, STXBP2, STXBP3, STXBP5, STYK1, STYX, STYXL1, SUB1, SUCLG1, SUCO, SUDS3, SUGCT, SUGT1,
SUMF1, SUMF2, SUMO3, SUN1, SUPT20HL2, SUPT3H, SUPT4H1, SUPT6H, SUPV3L1, SURF4, SURF6, SUSD3, SUSD6, SV2C, SVIL, SVIP, SWAP70, SWI5, SWT1, SYAP1, SYK, SYMPK, SYN1, SYN3, SYNE1,
SYNGAP1, SYNJ1, SYNJ2, SYNPO2, SYNRG, SYPL1, SYT11, SYT12, SYT2, SYT6, SYT7, SYT8, SYTL2, SYTL3, SYVN1, TAB1, TAC4, TACC1, TACO1, TADA1, TADA2B, TAF10, TAF12, TAF15, TAF1B,
TAF6L, TAFA1, TAFA5, TAGLN2, TAL1, TALDO1, TAMALIN, TANC2, TANGO2, TAOK3, TARBP2, TAS2R39, TAS2R40, TASOR, TATDN1, TATDN3, TAX1BP1, TBATA, TBC1D1, TBC1D14, TBC1D2, TBC1D20, TBC1D22A, TBC1D5, TBC1D8,
TBCB, TBCC, TBCD, TBCEL, TBKBP1, TBL1X, TBPL1, TBX21, TBXA2R, TBXAS1, TCAF1, TCAM1P, TCEA2, TCEA3, TCEANC2, TCERG1, TCF12, TCF20, TCF3, TCF4, TCP1, TCP11, TCP11L1, TCTA, TDH,
TDRD3, TDRKH, TEC, TECPR2, TECR, TEDC1, TEDC2, TEF, TENT4A, TENT5A, TENT5B, TESC, TET1, TEX10, TEX14, TEX2, TEX30, TEX44, TFAP2E, TFAP4, TFB1M, TFB2M, TFF3, TFIP11, TFPT,
TFRC, TG, TGFA, TGFB1, TGFBR2, TGM2, TGOLN2, TGS1, TH, THAP10, THAP12, THAP2, THAP7, THAP9, THBD, THBS1, THBS2, THEM4, THEMIS2, THNSL1, THOC1, THOC6, THRAP3, THSD4, THUMPD2,
THUMPD3, TICAM1, TICAM2, TIGD1, TIGD4, TIGD5, TIGD6, TIMCCP1, TIMM17A, TIMM29, TIMM44, TIMMDC1, TIMP1, TIMP2, TINF2, TIPARP, TIPE2, TIPE3, TK2, TKFC, TKT, TLCD3B, TLE2, TLE4, TLL2,
TLN1, TLR10, TLX1, TM2D2, TM4SF20, TM4SF4, TM9SF1, TM9SF2, TMBIM4, TMBIM6, TMC8, TMCC1, TMCC2, TMCO1, TMED10, TMED7-TICAM2, TMED9, TMEM106A, TMEM106C, TMEM11, TMEM115, TMEM117, TMEM120B, TMEM121, TMEM127,
TMEM130, TMEM131, TMEM141, TMEM158, TMEM164, TMEM167A, TMEM168, TMEM170B, TMEM177, TMEM18, TMEM186, TMEM187, TMEM201, TMEM208, TMEM209, TMEM216, TMEM229B, TMEM237, TMEM244, TMEM25, TMEM255B, TMEM259, TMEM260, TMEM267, TMEM273,
TMEM37, TMEM38A, TMEM39B, TMEM41A, TMEM41B, TMEM42, TMEM43, TMEM44, TMEM52, TMEM59, TMEM67, TMEM68, TMEM71, TMEM72, TMEM74B, TMEM79, TMEM86B, TMEM87A, TMEM94, TMEM97, TMOD3, TMPO, TMPRSS13, TMSB10, TMSB4XP8,
TMTC2, TMX1, TMX4, TNFAIP3, TNFRSF10B, TNFRSF10C, TNFRSF10D, TNFRSF12A, TNFRSF14, TNFRSF19, TNFRSF1A, TNFRSF9, TNFSF10, TNFSF11, TNFSF14, TNIK, TNIP1, TNIP3, TNK2, TNKS, TNRC6A, TNRC6B, TNRC6C, TNS1, TNS3,
TOB2, TOE1, TOGARAM2, TOLLIP, TOM1, TOMM20, TOMM40, TOMM5, TONSL, TOP1, TOP2A, TOP2B, TOP6BL, TOR1A, TOR1AIP1, TOR1B, TOR2A, TP53BP1, TP53I11, TP53I3, TPCN2, TPD52L2, TPGS1, TPM1, TPM3,
TPP2, TPRA1, TPRG1L, TPSAB1, TPSD1, TPST1, TPTE2, TRABD, TRABD2A, TRAF3IP3, TRAF5, TRAF6, TRAFD1, TRAK1, TRAK2, TRAM2, TRAP1, TRAPPC11, TRAPPC2B, TRAPPC3, TRAPPC4, TRAPPC5, TRAPPC9, TRDMT1, TREH,
TREM1, TRERF1, TRIAP1, TRIB1, TRIL, TRIM13, TRIM2, TRIM24, TRIM25, TRIM35, TRIM38, TRIM41, TRIM48, TRIM52, TRIM55, TRIM56, TRIM58, TRIM63, TRIM7, TRIM8, TRIP11, TRIP13, TRIQK, TRIT1, TRMO,
TRMT1, TRMT10A, TRMT13, TRMT2A, TRMT6, TRMT61A, TRMT61B, TRMT9B, TRMU, TRNT1, TRPC1, TRPC4AP, TRPM1, TRPM5, TRPS1, TRPV5, TRPV6, TSACC, TSC22D2, TSC22D3, TSEN15, TSEN34, TSEN54, TSFM, TSG101,
TSHZ1, TSKU, TSLIG2, TSN, TSNARE1, TSNAX, TSNAX-DISC1, TSPAN14, TSPAN16, TSPAN18, TSPAN32, TSPAN4, TSPAN9, TSPY4, TSPYL1, TSR3, TSSC4, TTC14, TTC19, TTC33, TTC36, TTC38, TTC5, TTC7A, TTI1,
TTL, TTLL1, TTLL11, TTLL12, TTLL9, TTTY18, TTTY3B, TTYH1, TTYH2, TTYH3, TUBA1A, TUBA1B, TUBA1C, TUBAL3, TUBB2A, TUBB2B, TUBB4B, TUBG1, TUBGCP2, TUBGCP3, TUFM, TUG1, TUSC1, TWF2, TXK,
TXLNB, TXLNG, TXN2, TXNDC11, TXNDC15, TXNDC17, TXNRD1, TXNRD2, TYRO3, TYROBP, U2AF1, UAP1, UBA2, UBA52, UBAC1, UBALD2, UBAP1, UBAP2, UBASH3A, UBB, UBC, UBE2B, UBE2D2, UBE2E1, UBE2F,
UBE2I, UBE2J2, UBE2M, UBE2Q1, UBE2Q2P1, UBE2QL1, UBE2S, UBE2V1, UBE2W, UBE2Z, UBE3B, UBFD1, UBIAD1, UBL5, UBL7, UBLCP1, UBQLN1, UBR3, UBR4, UBTF, UBXN4, UBXN7, UCHL5, UCKL1-AS1, UCN3,
UCP2, UFD1, UFSP2, UGCG, UGDH, UGGT2, UGP2, UIMC1, ULK2, ULK4, ULK4P3, UMODL1, UMODL1-AS1, UNC119B, UNC13A, UNC50, UNC5A, UNC5CL, UNC79, UNK, UPF2, UPF3A, UPK2, UQCC3, UQCRC1,
UQCRH, UROC1, USF2, USH1G, USO1, USP1, USP14, USP16, USP18, USP20, USP22, USP28, USP3, USP30, USP31, USP32, USP34, USP36, USP37, USP4, USP42, USP45, USP48, USP5, USP6NL,
USPL1, UST, UTRN, UTS2B, UVSSA, UXS1, UXT, VAC14, VAMP1, VAMP2, VANGL2, VAPA, VAPB, VASH1, VASP, VAV1, VAV2, VAV3, VCF1, VCL, VCPIP1, VCPKMT, VDAC2, VDR, VEGFA,
VEGFC, VEZF1, VIL1, VIM, VIPAS39, VIRMA, VKORC1, VMP1, VPREB1, VPS13B, VPS13D, VPS16, VPS26C, VPS29, VPS33A, VPS35L, VPS36, VPS37B, VPS37C, VPS41, VPS53, VPS8, VPS9D1, VRK1, VRK2,
VRK3, VSIG10L, VSIR, VSX1, VTA1, WASF1, WASF3, WASH3P, WASHC4, WASL, WBP1L, WBP2, WDCP, WDFY2, WDHD1, WDR1, WDR18, WDR24, WDR27, WDR4, WDR41, WDR53, WDR54, WDR6, WDR7,
WDR70, WDR75, WDR77, WDR81, WDR88, WDR93, WEE1, WIPF1, WNK1, WNT10A, WNT5B, WNT7B, WRNIP1, WT1, WTAP, WWC2-AS2, WWOX, WWP2, WWTR1, XBP1, XCR1, XDH, XIRP1, XKR5, XKR6,
XKR9, XPA, XPC, XPNPEP2, XPO1, XPO6, XRCC4, XRRA1, XTBD1, XXYLT1, XYLT1, YBEY, YBX3, YDJC, YIF1B, YPEL3, YPEL5, YTHDF1, YWHAB, YWHAG, YWHAH, YWHAH-AS1, YWHAQ, YWHAZ, YY1,
ZBED4, ZBED5, ZBP1, ZBTB1, ZBTB10, ZBTB11, ZBTB16, ZBTB17, ZBTB18, ZBTB2, ZBTB20, ZBTB3, ZBTB35, ZBTB37, ZBTB39, ZBTB4, ZBTB45, ZBTB46, ZBTB49, ZBTB7A, ZC2HC1C, ZC3H10, ZC3H12C, ZC3H14, ZC3H15,
ZC3H3, ZC3H4, ZC3H6, ZC3HAV1, ZCCHC14, ZCCHC2, ZCCHC24, ZCCHC7, ZCCHC8, ZCCHC9, ZCWPW1, ZDHHC11, ZDHHC13, ZDHHC19, ZDHHC3, ZDHHC5, ZDHHC7, ZDHHC8BP, ZFAND3, ZFAS1, ZFAT, ZFC3H1, ZFP28, ZFP36L2, ZFP90,
ZFPL1, ZFPM1, ZFPM2, ZFR2, ZFTRAF1, ZFYVE27, ZFYVE28, ZFYVE9, ZGPAT, ZHX2, ZIM2, ZKSCAN1, ZKSCAN2, ZMAT4, ZMIZ1, ZMYM4, ZMYM6, ZMYND10, ZMYND19, ZMYND8, ZNF10, ZNF133, ZNF140, ZNF142, ZNF143,
ZNF148, ZNF160, ZNF174, ZNF175, ZNF180, ZNF181, ZNF184, ZNF200, ZNF207, ZNF221, ZNF224, ZNF23, ZNF230, ZNF24, ZNF251, ZNF274, ZNF276, ZNF277, ZNF281, ZNF287, ZNF292, ZNF295-AS1, ZNF3, ZNF318, ZNF326,
ZNF329, ZNF331, ZNF333, ZNF334, ZNF335, ZNF33A, ZNF33B, ZNF341, ZNF354A, ZNF367, ZNF37A, ZNF383, ZNF384, ZNF395, ZNF397, ZNF398, ZNF408, ZNF416, ZNF418, ZNF420, ZNF426, ZNF438, ZNF442, ZNF444, ZNF446,
ZNF460, ZNF469, ZNF470, ZNF48, ZNF487, ZNF497, ZNF500, ZNF501, ZNF511, ZNF512B, ZNF513, ZNF516, ZNF518A, ZNF527, ZNF529, ZNF532, ZNF541, ZNF542P, ZNF543, ZNF547, ZNF550, ZNF554, ZNF557, ZNF558, ZNF561,
ZNF562, ZNF564, ZNF566, ZNF568, ZNF569, ZNF573, ZNF584, ZNF585B, ZNF586, ZNF589, ZNF592, ZNF621, ZNF627, ZNF629, ZNF639, ZNF648, ZNF652, ZNF653, ZNF664, ZNF674, ZNF683, ZNF687, ZNF69, ZNF691, ZNF692,
ZNF700, ZNF706, ZNF710, ZNF716, ZNF740, ZNF749, ZNF75A, ZNF767P, ZNF771, ZNF784, ZNF787, ZNF791, ZNF8, ZNF815P, ZNF829, ZNF837, ZNF879, ZNRD2, ZNRF2, ZNRF3, ZP3, ZSCAN2, ZSCAN22, ZSCAN23, ZSCAN31,
ZSCAN32, ZSCAN5A, ZSWIM6, ZSWIM7, ZYG11B, ZYX

Gene set: RUNX1-21571218-MEGAKARYOCYTES-HUMAN
Study: PMID:21571218
